Organism: Homo sapiens
Source: Harmonizome dataset DGIdb Drug Targets 2026
Set type: drug
Association: protein-drug associations by data aggregation and curation
Measurement: association by data aggregation

Genes (8):
RXFP2 ADORA3 RXFP1 AVPR1B ADORA2B ADORA1 ADORA2A MAPK1

Gene set: NECA
Link: https://dgidb.org/results?searchType=drug&searchTerms=NECA
